Organism: Homo sapiens
Source: Enrichr library Elsevier Pathway Collection
Set type: genes taking part in a curated pathway
Resource: http://www.transgene.ru/disease-pathways/

Genes (21):
ELK1, ELK4, GRB2, HIF1A, IGF1, IGF1R, IGF2, INS, IRS1, MAP2K1, MAP2K2, MAPK1, MAPK3, MAPKAPK2, MYC, RAF1, SHC1, SOS1, SRC, SREBF1, SRF

Set: IGF1R -> ELK/SRF/HIF1A/MYC/SREBF Signaling
